antimicrobial humoral immune response mediated by antimicrobial peptide
Danio rerio, Gene Ontology annotations

An immune response against microbes mediated by anti-microbial peptides in body fluid.

Identifier: GO:0061844
Synonyms: antimicrobial peptide-mediated antimicrobial humoral response
Parent terms: is a antimicrobial humoral response
Aspect: biological process
Evidence codes: IBA biological aspect of ancestor

Genes annotated directly (2):
- cxcl8a (C-X-C motif chemokine ligand 8a): involved in, IBA
- hist2h2l (histone 2, H2, like): involved in, IBA
